# p190a

Organism: Homo sapiens
Source: Harmonizome dataset GeneRIF Biological Term Annotations
Set type: biological term
Association: gene-biological term associations from literature-supported statements describing functions of genes
Measurement: association by literature curation

Genes (7):
- ARHGAP1 (Rho GTPase activating protein 1)
- ARHGAP35 (Rho GTPase activating protein 35)
- EDN1 (endothelin 1)
- PDGFRA (platelet derived growth factor receptor alpha)
- PTK2 (protein tyrosine kinase 2)
- RASA1 (RAS p21 protein activator 1)
- RHOA (ras homolog family member A)
